high-affinity IgM receptor activity
Macaca mulatta, Gene Ontology annotations

Combining with high affinity with an immunoglobulin of an IgM isotype via the Fc region, and transmitting the signal from one side of the membrane to the other to initiate a change in cell activity.

Identifier: GO:0002172
Synonyms: high affinity IgM receptor activity
Parent terms: is a IgM receptor activity
Aspect: molecular function
Evidence codes: IEA electronic annotation

Genes annotated directly (1):
- FCMR (Fc mu receptor): enables, IEA
